Noonan Like Syndrome
Homo sapiens, Rat Genome Database disease ontology annotations

Identifier: DOID:9003091
Synonyms: NOONAN-LIKE DISORDER; Noonan-like syndrome disorder; Noonan-related syndrome
Parent terms: is a Noonan syndrome; is a Giant Cell Granuloma
Child terms with annotated genes: Noonan syndrome-like disorder with loose anagen hair (2); Noonan Syndrome-Like Disorder with or without Juvenile Myelomonocytic Leukemia (2)
Evidence codes: IAGP association of genotype and phenotype

Genes annotated directly (5):
- CBL (Cbl proto-oncogene): IAGP from ClinVar
- ERF (ETS2 repressor factor): IAGP from ClinVar PMID:23354439; IAGP from ClinVar PMID:25741868
- PTPN11 (protein tyrosine phosphatase non-receptor type 11): IAGP PMID:15996221
- SOS1 (SOS Ras/Rac guanine nucleotide exchange factor 1): IAGP from ClinVar; IAGP from ClinVar PMID:10675333; IAGP from ClinVar PMID:11868160; 13 more
- YWHAZ (tyrosine 3-monooxygenase/tryptophan 5-monooxygenase activation protein zeta): IAGP from ClinVar PMID:25741868

Further genes annotated to more specific terms (2):
- SHOC2 (SHOC2 leucine rich repeat scaffold protein)
- PPP1CB (protein phosphatase 1 catalytic subunit beta)
